perforant pathway to dendrate granule cell synapse
Homo sapiens, Gene Ontology annotations

A neuron to neuron synapse of a pyramidal neuron in the entorhinal cortex onto a granule cell in the dentate gyrus of the hippocampus.

Identifier: GO:0140240
Synonyms: perforant pathway to DG granule cell synapse
Parent terms: is a synapse
Aspect: cellular component
Evidence codes: IEA electronic annotation

Genes annotated directly (1):
- ZDHHC17 (zDHHC palmitoyltransferase 17): is active in, IEA
